Organism: Mus musculus
Source: Mouse Genome Informatics, Mammalian Phenotype annotations of single-gene genotypes

Genes whose perturbation gives this phenotype (3):
- Gucy1a1 (guanylate cyclase 1, soluble, alpha 1): Gucy1a1<tm1.1Brou>/Gucy1a1<tm1.1Brou> PMID:23527308
- Nectin3 (nectin cell adhesion molecule 3): Nectin3<tm1Ytk>/Nectin3<tm1Ytk> PMID:21769484
- Sh3pxd2b (SH3 and PX domains 2B): Sh3pxd2b<nee>/Sh3pxd2b<nee> PMID:21282566

Phenotype: abnormal aqueous humor
anomaly in the clear, watery fluid that fills the anterior and posterior chambers of the eye
Identifier: MP:0005206
Synonyms: abnormal aqueous flare; abnormal aqueous humour; abnormal intraocular fluid; aqueous humor abnormalities; aqueous humour abnormalities
Parent terms: is a abnormal eye anterior chamber morphology
